# GUUCUUC

Organism: Rattus norvegicus
Source: miEAA, miRBase Seed family mature

microRNAs (2):
rno-miR-22-5p, rno-miR-3568
